# replication fork reversal

Organism: Mus musculus
Source: Gene Ontology annotations
Aspect: biological process
Evidence codes: IBA biological aspect of ancestor; IEA electronic annotation; ISO sequence orthology; ISS sequence or structural similarity

Replication fork processing that involves the unwinding of blocked forks to form four-stranded structures resembling Holliday junctions, which are subsequently resolved.

Genes annotated directly (5):
- Parp1 (poly (ADP-ribose) polymerase family, member 1): involved in, ISS; ISO
- Carm1 (coactivator-associated arginine methyltransferase 1): involved in, ISS; ISO
- Hltf (helicase-like transcription factor): involved in, ISS; IEA; ISO
- Zranb3 (zinc finger, RAN-binding domain containing 3): involved in, IBA; IEA; ISO
- Dna2 (DNA replication helicase/nuclease 2): involved in, IBA

Identifier: GO:0071932
Parent terms: is a replication fork processing
